# inflammatory bowel disease 25

Organism: Mus musculus
Source: Alliance of Genome Resources disease annotations
Evidence codes: IEA electronic annotation

An inflammatory bowel disease characterized by autosomal recessive inheritance that has material basis in homozygous mutation in the IL10RB gene on chromosome 21q22.

Associated genes (1):
- Il10rb (interleukin 10 receptor, beta): implicated via orthology, IEA based on IL10RB (Hsa)

Identifier: DOID:0110909
Synonyms: autosomal recessive inflammatory bowel disease 25; early onset autosomal recessive inflammatory bowel disease 25; IBD25
Parent terms: is a inflammatory bowel disease; is a autosomal recessive disease
